Organism: Homo sapiens
Source: miEAA, NPInter mature

microRNAs (3):
hsa-miR-106b-3p hsa-miR-744-3p hsa-miR-760

microRNA set: URB1
